GO term: (R)-carnitine transmembrane transport
Species: Danio rerio
Database: Gene Ontology annotations
Description: The process in which (R)-carnitine is transported across a membrane.
Identifier: GO:1902270
Parent terms: is a (R)-carnitine transport; is a carnitine transmembrane transport
Aspect: biological process
Evidence codes: IBA biological aspect of ancestor

Genes annotated directly (1):
- slc6a14 (solute carrier family 6 member 14): involved in, IBA
